GO term: entry of viral genome into host nucleus through nuclear pore complex via importin
Species: Sus scrofa
Database: Gene Ontology annotations
Description: Viral penetration into the host nucleus where the viral genome passes through the nuclear pore complex (NPC) using the cellular importin transport machinery.
Identifier: GO:0075506
Synonyms: entry of viral genome into host nucleus via cellular importin transport through the nuclear pore complex
Parent terms: is a viral penetration into host nucleus
Aspect: biological process
Evidence codes: IEA electronic annotation

Genes annotated directly (1):
- KPNA2 (karyopherin subunit alpha 2): involved in, IEA
